Transcription factor: ZBTB7B (zinc finger and BTB domain containing 7B)
Species: Homo sapiens
Database: ChEA3 tissue library, prostate
Content: genes co-expressed with the factor in samples of this tissue

Co-expressed genes (300):
METTL25B, EFNA4, PYGO2, PRCC, EFNA3, ADAM15, NHSL3, C2CD4D, ZNF687, DCST1, MSTO2P, NADK, ANXA9, LYSMD1, HCN3, KRT17P7, H2BC20P, TADA3, THEM5, TSACC, BOLA1, PTPRF, DENND4B, LENEP, SSR2,
PI4KB, TRIM46, DPM3, MAP1S, LINGO4, CDC42SE1, SEMA6C, CFAP45, LRRC71, RP11-216N14.5, RAB40C, RP11-540D14.8, UBE2D3P3, CLSTN1, CAMSAP3, AKT1, LLGL2, SLC27A3, RP11-235D19.2, AGTRAP, ARL8A, VSIG8, UBQLN4P1, USP19, PRUNE1,
AC242988.1, MAZ, RP11-82K18.2, ZNF213, CXXC1P1, VHLL, PRSS8, CTXN1, RP11-569G9.7, FCER1A, ENTPD2, GNAT2, TIPE2, SETDB1, WDR90, AQP10, POU5F1P4, TMCO2, KRT17P5, STK40, SOWAHD, USP21, AL365181.1, HORMAD1, SYNE4,
AIM2, ADAR, PMVK, PRAME, PODXL2, MIOX, FLAD1, PWWP2B, GAPDHP32, RP11-430H12.2, TPRN, DBIL5P2, PMF1, SDHDP6, RPL39P6, RUSC1, AC243756.1, KIAA2013, RP11-101O6.2, ARHGEF11, S100A5, SLC50A1, UBE2L5, RP5-849H19.2, SIGIRR,
SMAP2, HSD17B1P1, GRK2, HID1, PIK3CD, RP11-403I13.10, TBC1D9B, P4HB, RXFP4, RP11-759F5.1, ELMO3, VPS72, RBM15B, KRT8P45, FCRL6, RP11-558F24.2, ARHGEF16, CELF3, NHERF1, NTRK1, TTC24, SLC2A4RG, RP11-175P13.3, MLLT1, SNHG28,
TNFSF11, MSTO1, CTD-2547L16.3, RP11-475E11.2, UTS2, NPM1P39, COX6CP13, FASN, ETV3L, SRMS, RPL7AP15, FCGR1A, VRTN, PADI4, RNPEP, RP11-458I7.1, RP4-620F22.3, PLEKHH3, KCNAB2, RP11-190A12.7, IGSF9, FOXI3, AMPD2, CLK2, SH2D2A,
MNDA, CYCSP52, FCGR1CP, MTX1LP, GMIP, CREB3L4, ABC13-48559800H2.1, PBXIP1, SLAMF8, MRPL53P1, FAM3A, RP11-430G17.1, GATA2, YTHDF2P1, CRTC2, ULK3, FGR, MINDY1, ARF1, TBC1D10B, ABCA3, XCR1, CD1C, PADI6, CIART,
CSF3R, RNF123, PAK4, CD1B, RAD1P2, GNB2, PRAMEF1, RP5-892F13.2, MRPL24, MAPK8IP1, RP11-413E1.2, DPP7, RP11-272L13.2, RP4-604A21.1, VPS37C, OR10J2P, RNF208, USP22, MT2P1, RP5-1065J22.2, TAOK2, RP5-1118D24.2, MAP2K4P1, PTPA, HMGN1P5,
MPTX1, CYCSP51, AC000095.9, CHIAP1, RP11-666A1.7, CD1A, KRTCAP3, RP11-216N14.7, RPS6KA1, H1-10, EPHX1, RP5-908D6.1, CNNM4, RP11-404O13.4, RP5-1053E7.3, ZDHHC18, GDPD2, CCDC71, TARS2, S100A9, RP4-717I23.2, ATP13A2, NRBF2P3, HSPE1P25, FOXA1,
DVL2, RP1-228H13.2, RP11-272L13.4, RP11-347J14.4, CYP7A1, TBX19, SKOR2, RBBP8NL, COQ8A, TRAF4, RP11-363H12.1, DPPA2, RP11-603J24.7, TUBBP10, REPIN1, FCSK, KLHL17, HAGH, FABP2, PAQR6, RPS3AP12, MARCKSL1, RP11-598D12.4, GRINA, DUSP8,
FKBP8, BLACE, FCRL3, B4GALNT4, SLC35E2B, CAMKK1, RP3-477M7.5, WIZ, EPB41, CSPG5, HGFAC, POMGNT1, PIK3R2, RP4-728D4.3, RPL26P9, MROH7-TTC4, CTSS, NCDN, RP11-451O13.1, BRF1, SPACA7, ALDH3B2, RPS13P2, MKNK2, CLCA3P,
HLA-DRB9, FBXL16, ZNF513, FBXO46, TLE3, ZBTB12, FNDC10, TRIM11, P4HTM, CD1D, TUT1, BCAT2, MCRIP2, HOMER2P1, SLC26A1, CTC-539A10.7, GHDC, AC103563.3, TNFRSF1B, CASKIN1, XKR8, TMEM210, PRRC2A, RHOT2, PADI2
